GO0045047 protein targeting to er
Homo sapiens, miEAA, miRWalk GO mature

microRNAs (11):
hsa-miR-1-3p, hsa-miR-1260b, hsa-miR-128-3p, hsa-miR-132-3p, hsa-miR-16-5p, hsa-miR-193b-3p, hsa-miR-26b-5p, hsa-miR-335-5p, hsa-miR-33b-5p, hsa-miR-423-5p, hsa-miR-615-3p
